Poecilia reticulata: curated Gene Ontology annotations
Source: UniProt-GOA
Evidence codes: ISS sequence or structural similarity

G protein-coupled opsin signaling pathway (biological process, GO:0016056)
- rho (Rhodopsin): involved in, ISS

absorption of visible light (biological process, GO:0016038)
- rho: involved in, ISS

transducin-mediated opsin signaling pathway (biological process, GO:0141190)
- rho: involved in, ISS

11-cis retinal binding (molecular function, GO:0005502)
- rho: enables, ISS

G protein-coupled photoreceptor activity (molecular function, GO:0008020)
- rho: enables, ISS

membrane (cellular component, GO:0016020)
- rho: located in, ISS

photoreceptor disc membrane (cellular component, GO:0097381)
- rho: located in, ISS

plasma membrane (cellular component, GO:0005886)
- rho: located in, ISS
